Organism: Candida parapsilosis CDC317
Source: Gene Ontology annotations
Aspect: biological process
Evidence codes: IEA electronic annotation

Genes annotated directly (2):
- SDS22 (type 1 protein phosphatase-activating protein): acts upstream of or within, IEA
- CPAR2_500790 (anaphase promoting complex subunit): acts upstream of or within, IEA

Further genes annotated to more specific terms (6):
- CDC5 (polo kinase)
- CDC28 (cyclin-dependent serine/threonine-protein kinase)
- GLC7 (type 1 serine/threonine-protein phosphatase catalytic subunit)
- RTS1 (protein phosphatase 2A regulatory subunit)
- UBC4 (E2 ubiquitin-conjugating protein)
- IPL1 (aurora kinase)

GO term: positive regulation of mitotic sister chromatid separation
Any process that activates or increases the frequency, rate or extent of mitotic sister chromatid separation.
Identifier: GO:1901970
Synonyms: activation of mitotic sister chromatid resolution; activation of sister chromatid separation during mitosis; positive regulation of mitotic sister chromatid resolution; positive regulation of sister chromatid separation during mitosis; up regulation of mitotic sister chromatid resolution; up regulation of mitotic sister chromatid separation
Parent terms: is a regulation of mitotic sister chromatid separation; is a positive regulation of chromosome separation
Regulates: positively regulates mitotic sister chromatid separation
Child terms with annotated genes: positive regulation of mitotic metaphase/anaphase transition (6); positive regulation of mitotic sister chromatid arm separation (1)
